Organism: Arabidopsis thaliana
Source: AGRIS AtRegNet

DAP-seq targets, PMID 27203113 (472):
CYP97A3, AT2G35260, GRP-3, NUDX13, WRKY7, AT2G05812, EDA1, CYP51G1, AT5G11600, AT2G01990, AT1G15680, MIR773a, AT1G55615, AT1G29530, AT2G01023, AT1G49560, AT5G43066, AT5G26700, AT1G54445, AT1G05650, AT1G76630, AT5G14690, AT4G01210, CAT4, AT3G01175,
AT5G40316, AT5G24593, AT1G44414, AT3G23450, NPGR1, AT1G79130, AT2G34310, RGF5, GAMMA CA3, AT4G34881, AT1G05240, AT1G31050, AGY1, CYCD3;2, AT2G24748, AT2G03565, AT2G30940, AT1G04425, CBSX6, AT3G56880, EGY1, AT2G24330, LINC2, AT4G08695, AT5G25310,
KIN11, ADS1, AT4G04393, GLX2-5, AT5G58400, AT1G76994, AT3G59290, AT3G10430, AT3G22810, AT5G15660, OCT1, RPN1B, AT1G15670, AT3G25590, IQD26, AT5G45850, NIA1, AT5G25280, CID12, OLEO4, AT5G66770, AT3G02250, BEH3, AT5G28287, AT2G04190,
AT5G35339, AT2G10256, AT3G43020, ATHB-15, ty2, BBX9, ATA27, AT4G36052, AT4G06494, AT1G18270, AT2G41400, SFP2, AT3G32387, AT4G33985, AT2G41930, ACP2, AT4G08262, GS2, RLP50, AT3G50620, AT3G52500, CYP86A2, AT4G17700, AT1G30016, AT5G03580,
RLP38, AT5G13410, AP4.3A, AT5G60000, AGL90, AT1G50650, AT3G31420, AT3G22970, CYCT1;3, LCR31, AT4G09090, NRPB6B, GBF2, GH9B6, SFP1, AT1G79990, CRF4, AT5G12450, AT3G59470, AT1G23700, AT3G22100, AT2G40390, AT5G53030, AT1G32780, AT4G39860,
AT5G22730, CYP71A13, AT1G36940, AGO5, AT3G51870, AT2G14710, GH9B1, AT3G33055, VDD, AT5G28141, AT2G32150, NAC036, TT2, AT5G14495, SBT4.13, AT2G01410, AT1G24938, FIP1, AT1G01320, FUT12, AT1G24480, AT5G54531, LUL4, AT5G46295, GIP2,
AT2G32640, AT2G02620, BTI3, AT5G10340, WAG2, AT4G00124, CYP81D5, Tudor2, AT5G19090, AT4G06616, HL, RPS10, IAA9, MEE29, AT2G24580, AT4G06702, XTH9, AT3G30841, AT2G26840, BEE2, AT1G55820, CEL5, AT1G27820, UMAMIT22, AT5G18760,
AT1G62870, AT2G21850, VSR7, AT3G18260, AT1G10390, PID, AT3G29768, APD2, TIP, VTE5, MIR395a, BGLU43, EMB1006, WRKY6, AT3G51440, AT5G61280, AT1G42960, AT1G62480, CCB3, AT4G03873, AT3G22560, MBD7, AT3G58260, AT5G53144, AT2G22241,
ACR4, UGE5, AT5G18710, MLP328, NFU4, AT1G50630, PD1, AT2G31390, AT1G79170, AT2G10530, AT5G62610, AT1G11940, AT4G08038, AT2G30430, AT1G76270, AT3G44370, AT3G44785, AT1G35450, AT1G45150, LDA, AT3G40640, AT3G48346, AT4G15720, AT4G26630, AT2G47610,
AT1G15370, AT1G11670, FAC1, AT5G18460, AT2G47830, CXE18, NRPC1, AT5G57400, AT1G55450, LEJ2, BRG2, APX5, AT4G30180, MEE62, UBC25, AT1G34470, AT3G59130, AT5G39220, AT2G24890, AT2G37880, PUP9, AT4G09690, AT3G41979, NCED5, AT3G56080,
AT2G35208, EXO70H7, AT1G65342, AT3G03550, AT3G31422, TRX1, AT1G48870, AT1G26620, SCPL45, AT5G61560, AT1G05930, AT3G29265, SUVH9, AT3G15605, AT3G44955, AT2G41830, AT5G37795, RIE1, AT2G14910, MSRB7, AT3G29785, ANNAT3, CSLA01, AT1G51300, HSFA3,
TCP14, TIFY10B, AT2G18162, TPPB, ROC7, AT5G37560, AT4G20250, UMAMIT36, AT3G60090, AT5G33285, AT5G14230, AT2G32020, AT1G47370, TPS8, NDC1, AT4G06744, RGL2, AT1G52600, AT3G61700, AT5G34820, AT5G43800, NAC007, ATCTH, AT1G35570, AT4G18380,
DTX35, MYB94, CCS, AT1G65950, PSD3, PAA2, AT5G07650, AT1G31072, AT3G02100, AT5G56880, RBP47B, bZIP2, AT3G43310, AT5G48110, UMAMIT46, AT5G28675, TIP5;1, AT3G22968, AT5G36125, AT1G51538, XRN4, AT3G18282, AT5G53270, GRF2, AT2G45090,
AT1G11060, AT2G13890, LOS4, AT5G45220, AT4G06700, AT1G47820, MEE3, AT1G67760, SCD1, AT2G13860, AT1G42420, LAX2, AT3G28550, AT4G24140, MVD1, BRXL4, PAP20, AT5G33175, AT3G26922, AT2G28400, AT1G62410, TOE2, ARP2, NRPC2, AT2G03250,
CKX1, AT4G24430, AGP17, HAT14, BSK5, AT2G26882, AT1G51910, AT5G04380, AT4G04255, AT4G23880, AT3G54500, GLN1.3, AT5G28673, GAE1, HTH, AT5G29031, RGP5, AT5G33436, AT3G46086, ZPR4, GPS1, AT4G22750, IRE1A, EXPB1, AT2G17064,
AT1G76440, AT1G34042, AT5G17460, AT3G06220, AT3G42806, AT4G36370, CRF1, STS, ROF1, KTF1, ARI16, HDG11, AT4G16530, RCAR3, AT5G57130, LCR, AT3G57120, AT1G35630, AT5G20750, AT3G18350, PRK, AT3G17350, AT2G08986, GRP17, AT5G45780,
AT1G17630, WAG1, AT5G19340, DIR1, AT2G34585, AT3G08650, AT1G68570, AT5G44060, NAC080, APD1, AT5G18740, PR4, AT3G11120, UFO, AT5G04600, AT1G21738, AT4G08876, AT3G08030, XXT5, AT2G03955, AT4G32860, AT3G14600, AT2G21680, AT4G29360, AT1G35745,
AT5G38690, VHA-A1, AT1G44770, AT3G13898, MYB0, AT1G63830, AT4G30750, AT2G42080, AT4G08692, FLS5, G2484-1, AT5G61110, PMI1, AT1G67250, AT3G20015, AT2G39530, AT2G35290, AT5G40410, PUX4, AT2G17033, Tic20-IV, WSD1, BGLU21, ST4B, C4H,
LOL2, AT1G32700, PGA4, AT1G36450, MAD1, ERF38, NF-YC8, GLIP2, AT1G61780, AT2G43880, AT4G02910, NAC052, CYCB2;3, ALY1, AT1G66190, AT4G37950, AT4G17920, AT1G11700, AT3G27180, AT2G47440, AT2G12408, AT3G23930

Transcription factor: AT1G76880
